GO term: regulation of respiratory gaseous exchange
Species: Sus scrofa
Database: Gene Ontology annotations
Description: Any process that modulates the frequency, rate or extent of the process of gaseous exchange between an organism and its environment.
Identifier: GO:0043576
Parent terms: is a regulation of multicellular organismal process
Regulates: regulates respiratory gaseous exchange by respiratory system
Child terms with annotated genes: regulation of respiratory system process (5); positive regulation of respiratory gaseous exchange (3)
Aspect: biological process
Evidence codes: IEA electronic annotation

Genes annotated directly (1):
- PASK (PAS domain containing serine/threonine kinase): involved in, IEA

Further genes annotated to more specific terms (8):
FTO, GRP, MTG1, MTG2, NMB, NMBR, PHOX2B, TSHZ3
